Organism: Gallus gallus
Source: Gene Ontology annotations
Aspect: biological process
Evidence codes: IBA biological aspect of ancestor; IEA electronic annotation

Genes annotated directly (1):
- MLC1 (megalencephalic leukoencephalopathy with subcortical cysts 1): involved in, IBA; IEA

Further genes annotated to more specific terms (3):
- EFHD1 (EF-hand domain family member D1)
- LETM1 (leucine zipper and EF-hand containing transmembrane protein 1)
- YBX3 (Y-box binding protein 3)

GO term: regulation of response to osmotic stress
Any process that modulates the rate or extent of the response to osmotic stress.
Identifier: GO:0047484
Parent terms: is a regulation of response to stress
Regulates: regulates response to osmotic stress
Child terms with annotated genes: regulation of cellular response to osmotic stress (3); regulation of response to salt stress (2)
